PMID25656651-Compound-19a
Homo sapiens, Probes & Drugs

Targets (15):
- ABL1 (ABL proto-oncogene 1, non-receptor tyrosine kinase): biochemical pActivity 5.66
- BCR (BCR activator of RhoGEF and GTPase): biochemical pActivity 5.57
- HDAC1 (histone deacetylase 1): cellular pActivity 7.1
- HDAC10 (histone deacetylase 10): cellular pActivity 5.38
- HDAC11 (histone deacetylase 11): cellular pActivity 5.38
- HDAC2 (histone deacetylase 2): cellular pActivity 5.38
- HDAC3 (histone deacetylase 3): cellular pActivity 5.38
- HDAC4 (histone deacetylase 4): cellular pActivity 5.38
- HDAC5 (histone deacetylase 5): cellular pActivity 5.38
- HDAC6 (histone deacetylase 6): cellular pActivity 7.39
- HDAC7 (histone deacetylase 7): cellular pActivity 5.38
- HDAC8 (histone deacetylase 8): cellular pActivity 5.38
- HDAC9 (histone deacetylase 9): cellular pActivity 5.38
- KDR (kinase insert domain receptor): biochemical pActivity 4.96
- PDGFRB (platelet derived growth factor receptor beta): biochemical pActivity 5.41
